positive regulation of chlorophyll catabolic process
Arabidopsis thaliana, Gene Ontology annotations

Any process that activates or increases the frequency, rate or extent of chlorophyll catabolic process.

Identifier: GO:1903648
Synonyms: positive regulation of chlorophyll breakdown; positive regulation of chlorophyll catabolism; positive regulation of chlorophyll degradation; up regulation of chlorophyll breakdown; up regulation of chlorophyll catabolic process; up regulation of chlorophyll catabolism
Parent terms: is a regulation of chlorophyll catabolic process; is a positive regulation of tetrapyrrole catabolic process
Regulates: positively regulates chlorophyll catabolic process
Aspect: biological process
Evidence codes: IMP mutant phenotype

Genes annotated directly (2):
- ABF4 (ABRE binding factor 4): acts upstream of or within, IMP PMID:27373216
- NAC046 (NAC domain containing protein 46): acts upstream of or within, IMP PMID:27021284
